Organism: Mus musculus
Source: singleCellBase
Tissue: Intestine

Markers, PMID 31019301 (3):
Ascl2 Axin2 Lgr5

Cell type: Columnar cells, Intestine
Subtypes: Crypt-base columnar cells
Papers: Single-cell transcriptomes of the regenerating intestine reveal a revival stem cell
